# Charcot-Marie-Tooth disease type 2A1

Organism: Mus musculus
Source: Rat Genome Database disease ontology annotations
Evidence codes: IAGP association of genotype and phenotype; ISO sequence orthology

A Charcot-Marie-Tooth disease type 2 that has material basis in heterozygous mutation in the KIF1B gene on chromosome 1p36.

Genes annotated directly (2):
- Dgat2 (diacylglycerol O-acyltransferase 2): ISO from ClinVar
- Kif1b (kinesin family member 1B): IAGP from MouseDO; ISO from CTD; ISO from OMIM; 2 more

Identifier: DOID:0110154
Synonyms: Charcot-Marie-Tooth disease, axonal, autosomal dominant, type 2A1; Charcot-Marie-Tooth disease, axonal, type 2A1; Charcot-Marie-Tooth disease, neuronal, type 2A1; Charcot-Marie-Tooth neuropathy type 2A1; CMT2A1; hereditary motor and sensory neuropathy IIA1
Parent terms: is a autosomal dominant disease; is a Charcot-Marie-Tooth Disease, Type 2A
